Organism: Caenorhabditis elegans
Source: WormEnrichr library Anatomic Associations WormBase 2018
Set type: genes associated with an anatomical structure

Genes (29):
pdf-1 top-1 dop-5 gcy-18 ceh-14 coel-1 vab-2 mbr-1 sox-2 mod-5 cat-1 dkf-2 snet-1 zig-3 mls-2 cat-4 cam-1 ins-1 unc-86 inx-19 bas-1 flp-22 flp-10 lgc-53 tyra-3
poml-1 eat-4 pdf-2 tax-6

Set: AIM(WBbt:0006814)
